CELF1 (Homo sapiens): relations recorded in MSigDB transcription factor motif sets

CELF1 has its expression controlled by ELK1; ESR1; ETS1; ETV4; GABPA; GABPB1; GABPB2; GTF2A1; GTF2A2; GTF3A; LEF1; MAX; MAZ; MYB; MYC; MYCN; MYOD1; NHLH1; PPARA; RUNX1; SP1; TAL1; TCF3; TFAP4; VDR.
CELF1 has its expression controlled by YY1; ZEB1.